Mycophenolate mofetil
Homo sapiens, Harmonizome dataset DrugBank Drug Targets

Link: http://www.drugbank.ca/drugs/DB00688
Set type: drug
Association: protein-drug associations by manual literature curation
Measurement: association by literature curation

Genes (18):
ABCC2, ABCG2, ALB, CES1, CES2, CYP2C8, CYP3A5, IMPDH1, IMPDH2, SLCO1B1, SLCO1B3, UGT1A1, UGT1A10, UGT1A6, UGT1A7, UGT1A8, UGT1A9, UGT2B7
